Organism: Homo sapiens
Source: miEAA, GO Annotations indirect mature

microRNAs (32):
- hsa-miR-7151-3p
- hsa-miR-1-3p
- hsa-miR-550a-5p
- hsa-miR-627-3p
- hsa-miR-7154-5p
- hsa-miR-1206
- hsa-miR-6499-3p
- hsa-miR-1298-5p
- hsa-miR-3529-3p
- hsa-miR-26b-5p
- hsa-miR-3613-3p
- hsa-miR-107
- hsa-miR-5701
- hsa-miR-6759-3p
- hsa-miR-4438
- hsa-miR-6507-5p
- hsa-miR-6504-3p
- hsa-miR-550a-3-5p
- hsa-miR-5094
- hsa-miR-5700
- hsa-miR-3658
- hsa-miR-4704-3p
- hsa-miR-27a-5p
- hsa-miR-6884-3p
- hsa-miR-6853-3p
- hsa-miR-335-3p
- hsa-miR-1271-3p
- hsa-miR-587
- hsa-miR-3671
- hsa-miR-6807-5p
- hsa-miR-433-3p
- hsa-miR-452-3p

microRNA set: necrotic cell death (GO:0070265)
